Transcription factor: ZNF510 (zinc finger protein 510)
Species: Homo sapiens
Database: ChEA3 tissue library, all tissues
Content: genes co-expressed with the factor in samples of this tissue

Co-expressed genes (300):
MEIKIN, RPL9P16, APC, AC005477.1, CACNA2D1, ZBTB14, GFM1, POGLUT3, CTC-830E23.1, NBN, AC003989.3, TPTE2, NPAS3, HS6ST2, ABCD2, SCRN1, AP000769.1, GRID1, ZBTB18, CSPG5, PTPRZ1, ZNF627, AC009948.7, SPRED1, EPM2AIP1,
APBB2, PLCB1, DST, HOMER1, AFDN, SRBD1, GCC2, PANK1, RP11-529J17.3, INTS4P2, RP11-589M4.4, PEX1, FAM133B, PCDHGA3, RCCD1, RBAK, SMARCA5, TRDMT1, MSANTD4, MYSM1, ANKRD50, ZNF404, XRN1, ZNF182, RFX3,
SLC4A4, IFT70A, CSGALNACT1, DAB1, MEGF10, ETV1, DBX2, FOXG1, TBCAP3, ZKSCAN8, FBXO30, WDR37, DNER, RNF180, RP11-956A19.1, SYNCRIP, TSHZ1, RP11-241F15.3, CDAN1, ATF7IP, PANK3, LRTM2, NUFIP2, PTAR1, TAF2,
RP11-1084J3.3, NPEPPS, ZNF543, NR1D2, GPD2, KDM3B, SEC31A, PPP4R3A, ATAD1, RPS15AP9, RP11-466F5.3, SCN1A, RSF1, EXOG, BCLAF1, RP11-1070B7.3, KIFAP3, RANBP2, BIRC6, PPM1L, ARPP19, ANKRD12, LUZP2, PCDHB15, CAPRIN1,
DDX17, AKAP11, LARS1, TNPO1, CEP170, SACS, PNISR, PCM1, ZC3H15, AKR1B10P1, MPDZ, RAB11FIP2, USP24, ZNF770, SOS2, BLTP1, DENND11, ERBIN, SLC35C1, RS1, HERC1, USP34, ZNF658B, CSDE1, LRIG1,
MED13, ADO, MKRN2OS, ABC7-481722F1.1, VPS13C, CTDSPL2, TRMT10C, XPO1, SLC35E2B, VPS13D, RP11-204K16.1, SLC25A12, AFF4, LGI4, CEP350, ITPR2, PRR14L, TLE4, TNKS2, KIAA1143, MACF1, RIF1, DCTN4, RNF38, KIF26B,
CYFIP1, ZNF24, ZNF91, MSH3, IPMK, G3BP2, CAMK4, NLK, HACD3, SMC4, ROCK2, NSD1, SP3, RALGAPA1, POU3F3, UBP1, RNF169, TRIP12, KRR1, RFC1, WAC, TRPC1, RP4-635E18.9, NUP153, IGDCC4,
ZNF833P, SPECC1L, RP11-157D18.2, PURB, S100A5, SLC1A3, WDR26, RP4-785G19.2, NF1, GTF2I, GNL1, SPAG9, OR51B6, MED17, CH17-140K24.8, HMBOX1, HSD17B12, CACNB4, NANP, FBXW2, DMXL1, LEPROTL1, QKI, TAF1, MOCS2,
GABRR3, WDFY3, THAP12, GTF3C4, ARID4A, NAA50, SYT11, ZXDB, GTF2IP4, HNRNPDL, ICE1, GPATCH2, TSN, EDEM3, MYCBP2, C5orf24, CNOT1, ZNF721, MTX3, UBQLN1, CREBZF, TET1, ASCC3, NBEA, KCND3,
CCDC117, ZKSCAN5, FGD4, SUV39H2, YES1P1, MDN1, LIFR, PES1P2, SP1, TRBV26OR9-2, FLRT1, PLCG2, SECISBP2L, RPL21P32, PIK3CA, CDR1, ANKRD37, DIP2C, ALMS1, ANAPC1, MTCO1P1, CCDC88A, EIF4B, TMOD2, TSNAX,
ZNF549, HCFC2, FEM1B, ALMS1P1, NIPBL, DIDO1, TOP2B, MGA, AGGF1P2, PPP1CC, KLHL11, UBN2, BAG5, PHB1P12, OR7A5, FUT9, RBM12, MED13L, XPOT, BTBD10P2, ZNF708, PTPN12, ZFYVE9, SPDYE17, ARHGAP5,
PHLPP1, KMT2C, DDHD2, RP3-403A15.5, NCKAP1, ZBTB44, RP11-746P2.3, WTAP, ATG2B, ARHGAP19, SMG1, C18ORF21, ARFGEF1, TPR, TMEM263, BP-2189O9.2, ZNF280D, RAB18, CAMSAP2, MORF4L2, NEK3, OBI1, AC011295.1, ZNF496, DSEL
